Organism: Homo sapiens
Source: ChEA3 tissue library, cervix
Content: genes co-expressed with the factor in samples of this tissue

Co-expressed genes (300):
DZANK1, ZNF829, ZNF726, MYL10, ZNF432, OLA1P2, C6orf141, ZNF439, ZNF677, CPAMD8, ZIM3, DEPDC4, ZNF99, COL9A1, RPS11P6, ZNF20, SEPTIN14, TAF8, ZNF250, SNX29P2, DYNC2LI1, PTPN7, GP2, COX18, CYCSP35,
ZNF540, RP11-648O15.1, BCAS1, PADI4, HERC2P8, TLR7, LRRC37A5P, TBC1D27P, HERC2P5, RSPH3, GUSBP5, DTWD2, NPAP1P2, ZNF101, CTB-50L17.14, AGXT, COL28A1, PMCHL2, GTF2IRD2P1, SHH, RP3-499B10.3, CA5A, PDE1B, UGT2A1, RP11-153M7.3,
CEP112, RP11-229P13.2, RP11-1016B18.1, SLC19A3, AC092933.4, GDF5-AS1, AC098614.2, SULT2A1, RP11-457M11.6, CCDC150, RP11-74M13.4, ABCC13, TRIM69, KNG1, KCNG4, ZSWIM7, CFAP299, IFT22, ZFP2, POLN, EXD1, SLC36A2, TTLL10, C2, CATSPER2,
SLC30A8, RP11-597D13.7, SNX18P12, KCNA7, ATP1A4, SUCLG2P4, NOS2P3, RP13-198D9.4, NOTO, OR7E21P, WDR93, ZIC4, SNX18P14, AC126365.1, MYH4, LGALS14, RAC1P4, MYH13, AC068044.1, RBMXP2, KRTAP5-4, CH17-125A10.1, SPTSSB, RPL12P42, RP1-140J1.4,
AMD1P4, MCHR2, RP11-262D11.2, FAM197Y2, INSL3, ATP12A, AC027612.3, KRT8P24, CTB-134H23.3, HNRNPABP1, KRT18P51, RP11-417N10.5, CCDC60, OPA3, WDR17, RP11-231P20.6, CRCP, HNRNPA1P43, SLC39A5, CLCN3P1, DMGDH, PPIAP13, HAVCR1, CELP, OTUD6A,
MITD1, PRORY, CTD-2349B8.1, PNLIPP1, IQCN, AC136289.1, RELN, GLYATL2, RP11-805F19.4, XXBAC-BCX105G6.12, GFRA1, CLN8, SUN3, LRRC43, DSCAM, FREM2, GFRAL, PCDHGA8, RASL10A, AC145141.1, NOXO1, AIRIM, RAB36, RAMP3, CCDC24,
GOLGA2P9, USP9Y, AC138517.6, TEKT3, AC004076.7, NIBAN3, MBD5, NBEAP1, WFDC11, SKA2P1, CCDC144NL, RP11-58E21.1, TBXA2R, SSTR2, HTN1, FAM180A, NRROS, RGS11, TUBA5P, PRND, GNGT1, ZNF552, RP11-542C16.2, GPR4, GCC2,
GABPB2, P2RX2, AC008132.13, TSPAN19, FHIT, AC074019.2, LAMB4, SMIM22, SYT5, NRL, RP11-302B13.1, FAM151B, AS3MT, CFAP107, PCP4, LRMDA, LY6G5C, GTPBP10, IPO5P1, ZNF461, MTFMT, RPH3A, EEF1A1P5, SRP72P2, NSG1,
EPHA10, CNTNAP2, ZNF321P, BDKRB1, DCC, SHANK2, TIPE3, GNRHR2, UGT1A1, DNM1P46, ZNF716, TRAPPC4, BHMT, ZNF70, RP11-553P9.1, NUP42, PPP1R14BP2, NLGN4Y, LLNLF-173C4.1, PDE4C, AL354828.2, SYP, RP11-756P10.3, RP11-2I17.1, ILKAP,
RNF223, FANCD2OS, FSD1, TMC1, GATA3, LRRTM4, BCAS4, KRT8P18, GRAMD4P3, RPLP0P2, GSTT4, CCL16, DEMA1, PPM1K, RP4-701O16.5, RP5-1000K24.2, FBXL18, PCDHA9, CLUL1, TSLIG3C, MRO, ZNF875, TMEM116, CDC5L, SAR1B,
PPM1D, TBC1D22A, RP4-673D20.3, ZNF264, DMC1, CCDC28A-AS1, CCDC27, LRTOMT, ZNF8, CTC-429P9.4, ARHGAP42P4, SLFN12L, VSIG1, POU5F1B, KRT8P11, KBTBD12, KCNMB2, GABRB3, ABHD1, TAPBPL, KANK3, TMEM86A, STARD10, FAM221A, MAGEB10,
GTF2IRD2, KCNJ6, ZNF567, ATXN1, NPM1P27, TRIM61, ZNF114, LYRM4, AC111200.2, GRM4, ZBTB8B, PCDH11X, CHRNA3, NAP1L1P1, IL17RE, CTC-559E9.6, HMGB1P39, CYP2B6, AP006285.1, AP006285.2, AK7, ACSBG1, RP11-455G16.1, ZNF440, ATP6V0D2

Transcription factor: ZNF487 (zinc finger protein 487)
